Organism: Mus musculus
Source: RegNetwork

Targets (617):
2010106E10Rik, 2310057M21Rik, 4921524J17Rik, Abhd13, Abhd17b, Ablim3, Actn1, Acvr1c, Adam10, Adamts20, Adgra3, Adgrl2, Adgrl3, Adm, Aff1, Aff4, Agbl2, AI593442, Aktip, Alcam, Ankib1, Ankrd12, Ap1g1, Appbp2, Arhgap39,
Arid2, Arid4b, Arl15, Armc8, Arpp19, Asph, Atad1, Atad2, Atf2, Atg16l1, Atp11a, Atp11b, Atp12a, Atp2b2, Atp6v1h, Atp7a, Atp8b2, Avl9, AW209491, B3galt1, B930095G15Rik, Baz2a, Baz2b, BC031181, Bcar3,
Bcl11a, Bcl11b, Bcor, Bdnf, Bhlhe40, Bmx, Boc, Brwd1, Bsdc1, Btf3l4, Btg3, C1d, C77370, Cabcoco1, Cadm4, Camta1, Capn12, Carm1, Cask, Catsper4, Cbfb, Cbx3, Cbx4, Ccnb3, Cd2ap,
Cd9, Cdh10, Cdh11, Cdh17, Cdk14, Cdon, Cdr1os, Cenpo, Cep43, Cfh, Cggbp1, Champ1, Chd2, Chic2, Chl1, Chm, Chn2, Chrm4, Chst2, Chsy1, Chtop, Cirbp, Cited2, Cldn10, Cnot1,
Cnot2, Cntn4, Cntnap1, Coil, Col12a1, Col8a1, Copa, Cops7b, Coq10b, Cox7b, Cpeb2, Cpeb3, Cpne8, Cpsf6, Creb5, Crebrf, Crk, Csnk1g1, Ctnnbip1, Ctxn3, Cxcr4, Cyld, D030056L22Rik, Dach1, Dazl,
Dbx1, Dcaf10, Dcaf12l1, Dcbld1, Dcx, Ddit4l, Ddx3x, Dennd4b, Dgke, Dhx30, Diaph2, Dlg3, Dlx3, Dmd, Dmrta2, Dmxl1, Dnaaf11, Dnajc7, Dnmt3a, Dock8, Dock9, Dppa1, Dpysl2, Dsc2, Dtna,
Dusp19, Dync1li2, Efcab14, Efemp1, Eif3j1, Eif4g2, Eif5a2, Elavl2, Elavl4, Ell2, Elmo2, Ensa, Entpd7, Esco1, Esrrg, Ets1, Etv3, Etv6, Eya3, F3, Fam241b, Fam3c, Fam91a1, Fat3, Fbxl14,
Fbxl20, Fbxl3, Fbxo3, Fbxo33, Fbxo38, Fbxo42, Fbxo9, Fcho2, Fchsd2, Fgf13, Fgf7, Fgl2, Fkbp15, Fmnl2, Fmr1, Fndc3b, Fosb, Foxc2, Foxd3, Foxp2, Frmpd4, Fstl1, Fut9, Fzd1, Gabpb2,
Gad1, Garre1, Gdf6, Gfod1, Gfpt1, Gk, Glcci1, Gm5592, Gmnc, Gnptab, Golm2, Gosr1, Gpr119, Gpr137b, Gpr45, Gria2, Gsk3b, Gtf2a1, Gucy2f, H3f3b, Hbegf, Hdac1, Hectd2, Hey1, Hgf,
Hif1a, Hipk1, Hivep1, Hlf, Hmgb1, Hmgxb4, Hnrnpdl, Hnrnpf, Hnrnph3, Hook3, Hpcal1, Hs3st1, Htr4, Huwe1, Iars1, Igf1, Igf2bp1, Il6, Inpp1, Inpp5a, Insyn2b, Ip6k1, Ipcef1, Iqck, Iqgap1,
Itch, Jade1, Jag1, Kat2b, Kat6a, Kcnj2, Kcnmb2, Kctd8, Kdm2a, Kdm7a, Kit, Klf6, Klhl29, Kpna6, Krt76, Lama1, Lamtor3, Lats2, Lcorl, Lcp2, Lepr, Lgalsl, Lgr5, Lmtk2, Lnpep,
Lpcat4, Lrch1, Lrrc4, Lrrfip2, Lrrk2, Lrrn3, Lsamp, Mab21l1, Macf1, Maf, Mafb, Mafg, Mageb18, Maml2, Man1c1, Map3k12, Map4k5, Mapk10, Mapre2, Mast4, Matr3, Mbd5, Mbtd1, Mecp2, Med13,
Mef2a, Mex3c, Mex3d, Mga, Mid1ip1, Mid2, Minar2, Miso1, Mlx, Mmrn1, Mob1b, Mplkip, Msi2, Msn, Mstn, Mtmr12, Mtus1, Mxd1, Myh9, Mysm1, Myt1, Myt1l, Nampt, Nbeal1, Ndfip2,
Ndst1, Nell2, Neto2, Nfat5, Nfia, Nfib, Nfkbiz, Nlk, Nlrp9b, Nol7, Nono, Notch3, Npat, Nppc, Nptx2, Nr2f2, Nr3c1, Nrbf2, Nrg1, Nrxn1, Nsd3, Ntf3, Ntn1, Ntrk2, Nuf2,
Nup35, Nxph1, Nxph2, Ocrl, Olig3, Or51e2, Ormdl2, Osbp, Osbp2, Osbpl8, Otx2, P2ry10b, Paip1, Pan3, Pappa, Pbrm1, Pcbp2, Pcdh10, Pcdh17, Pcdh19, Pcdh8, Pcnx1, Pdcd7, Pde4b, Pdp1,
Pdpk1, Pdss1, Pdzd2, Pfdn4, Pgm2, Phf19, Phf6, Phip, Phyhipl, Pik3ip1, Pja2, Pkhd1, Plag1, Plagl2, Plcb1, Plekhm2, Plpp3, Plppr4, Plxna2, Pmepa1, Pnrc1, Ppm1a, Ppp1r2, Ppp2r5e, Ppp4r2,
Ppp6r3, Prdm2, Prkaa1, Prkar2b, Prkch, Prkd1, Prrc2b, Prrx1, Pten, Ptpn13, Ptpn21, Ptprj, Pus3, Rab1, Rab32, Rab39a, Rab8b, Rai1, Rai14, Ranbp9, Rapgef2, Rapgef6, Rasef, Rbm22, Rc3h1,
Rc3h2, Rcn2, Rdx, Reck, Rere, Rgs16, Rhod, Ripor2, Rit1, Rit2, Rlim, Rnf11, Rnf125, Rnf138, Rnf14, Rnf214, Rnf44, Rnpc3, Ro60, Robo2, Rock2, Rorb, Rpn2, Rraga, Rreb1,
Rsbn1, Rtn4, Rtn4rl1, Runx1t1, Samd4, Sash1, Sav1, Scai, Scamp5, Sema3e, Senp2, Senp6, Senp7, Serf1, Serpinb2, Sertad4, Sgpp1, Sh2b1, Sh3glb1, Shh, Sipa1l2, Sir2l1, Six6, Skil, Slbp,
Slc10a3, Slc24a2, Slc25a3, Slc25a42, Slc30a1, Slc35a2, Slc35f1, Slc37a1, Slc4a4, Slc72a1, Slc8a1, Slitrk2, Slk, Smad7, Smarca1, Snx27, Snx3, Son, Sort1, Sos1, Sp3, Sp4, Sp8, Spdye4a, Speer4a1,
Sptbn1, Srpra, Srrm1, Srsf11, St18, St8sia3, St8sia4, Stag2, Stam, Stard13, Stim1, Stimate, Stk17b, Stox2, Stxbp1, Styx, Sub1, Sun2, Susd6, Svil, Syn2, Syncrip, Synpr, Tafa1, Tafa5,
Taok1, Tbce, Tbl1xr1, Tbr1, Tbx4, Tbx5, Tcaim, Tcf12, Tcf4, Tcf7l2, Tdrd3, Tead1, Tec, Tent4a, Tex14, Tgfbr2, Them4, Tiam1, Tlcd4, Tmeff2, Tmem100, Tmem255a, Tmem33, Tmem59, Tmem64,
Tnfrsf11a, Tnfsf11, Tnrc6b, Tppp, Trappc3, Trpd52l3, Trpm3, Trpv5, Tsc22d2, Tshz1, Ttbk2, Tubgcp3, U2af2, Ube2h, Ube2j1, Ube4a, Ubr2, Ubtf, Unc5a, Usp32, Usp6nl, Usp9x, Vamp2, Vat1l, Vdac2,
Vdac3, Vkorc1l1, Wdr44, Wdr82, Wfdc5, Whrn, Wipf1, Wnt3, Wnt5b, Wnt7b, Wwp1, Xiap, Xpo7, Yaf2, Yipf4, Ypel2, Ythdf3, Yy1, Zbtb10, Zbtb24, Zbtb26, Zbtb34, Zc3h7b, Zcchc7, Zdhhc13,
Zdhhc21, Zeb2, Zfhx4, Zfp143, Zfp148, Zfp354c, Zfp367, Zfp384, Zfp438, Zfp518a, Zfp608, Zfp644, Zfp827, Zfx, Znrf1, Zswim6, Zzz3

Regulator: mmu-miR-410-3p
